CYBB (Homo sapiens): relations recorded in curated interaction databases

CYBB interacts with ACTB (BioGRID) [PMID 16179592]; ACTG1 (HPRD) [PMID 16179592]; APPBP2 (BioGRID) [PMID 30665935]; ARL10 (BioGRID) [PMID 33961781]; CCDC168 (BioGRID) [PMID 33961781]; CD177 (IntAct) [PMID 21193407]; CYBA (DIP/BioGRID/HPRD) [PMID 7938008, 11258927, 19641494, 33961781, 36122532]; CYBC1 (IntAct/BioGRID) [PMID 32296183]; GNG8 (BioGRID) [PMID 33961781]; IQGAP1 (BioGRID/HPRD) [PMID 16179592]; KLK10 (BioGRID) [PMID 33961781]; LTB4R (BioGRID) [PMID 25323785]; NCF1 (BioGRID/HPRD) [PMID 11893732, 36681688]; NCF2 (BioGRID/HPRD) [PMID 11917128, 15260500]; NCF4 (HPRD) [PMID 11258927, 11893732]; NOX1 (DIP) [PMID 19641494]; RAC1 (DIP/HPRD) [PMID 11258927, 11893732, 19641494]; RAC2 (IntAct) [PMID 22366891]; RFK (DIP) [PMID 19641494]; SLC30A1 (BioGRID) [PMID 33961781]; TNFRSF1A (IntAct/DIP/BioGRID) [PMID 19641494]; TRPC3 (BioGRID) [PMID 36613540]; USP34 (BioGRID) [PMID 33961781]; USP48 (BioGRID) [PMID 36607699].
CYBB is affected by FAD(3-) (IntAct) [PMID 14681455, 16326715, 24598074, 27048830].
CYBB is in a complex with CYBA (IntAct) [PMID 14681455, 16326715, 24598074, 27048830]; NCF1 (IntAct) [PMID 14681455, 16326715, 24598074, 27048830]; NCF2 (IntAct) [PMID 14681455, 16326715, 24598074, 27048830]; NCF4 (IntAct) [PMID 14681455, 16326715, 24598074, 27048830]; RAC1 (IntAct) [PMID 14681455, 16326715, 24598074, 27048830]; RAC2 (IntAct) [PMID 14681455, 16326715, 24598074, 27048830]; RAC3 (IntAct) [PMID 14681455, 16326715, 24598074, 27048830].